Organism: Homo sapiens
Source: miEAA, miRPathDB GO Molecular function mature

microRNAs (3):
hsa-miR-1233-3p, hsa-miR-23a-3p, hsa-miR-130b-3p

microRNA set: beta-galactosidase activity
